# hsa-miR-4776-3p

Organism: Homo sapiens
Source: Harmonizome dataset TargetScan Predicted Conserved microRNA Targets
Set type: microRNA
Association: target gene-microRNA associations predicted using conserved miRNA seed sequences
Measurement: association by computational motif search

Genes (322):
RASSF3, ATG4B, PIP5K1A, LRRC7, GLYR1, GGNBP2, TENM2, CUL2, LRRC8B, B3GNT5, CAPN13, C5orf15, PCDHAC1, IQSEC3, PCDHA2, USP25, PCDHA10, PCDHA11, PCDHA12, PCDHA13, RUNX1, C17orf67, PCDHA3, PCDHA9, PCDHA1,
PCDHAC2, PCDHA6, PCDHA7, PCDHA4, RNF169, PCDHA8, PCDHA5, CASP7, ATP11B, CCDC88A, DPYSL2, HELZ, CCDC82, FKBP5, MMAA, SLC25A24, CLASP1, DLEU7, PPP1CB, ATL2, HMGXB4, SMG1, BZW1, MAML1, COPS2,
USP9X, ZNF510, OTUD6B, RBMS2, TRA2B, MFAP4, ANKRD17, PKP2, CDH6, DTX4, MSL3, HOOK1, LRAT, GRPEL2, ZNF608, TEF, SPRY3, GOLT1B, VEPH1, AFF4, ATPSCKMT, RAD51D, MLH3, SGTB, YTHDF3,
PLAA, MEX3B, ZNF575, CLHC1, ARHGEF7, ADARB2, SOX11, TLR10, EPN1, INSM2, PMEPA1, CYRIB, PPP1R16B, PTEN, NACC2, NONO, ACSL6, THAP10, RFX1, PTF1A, CERS2, AP4E1, SIAH1, FZD3, PCSK2,
VLDLR, VAX1, MED13L, BACH1, ZMAT3, TSC22D2, GID4, NAPB, RBAK, SALL1, ZIC4, PANK3, ABL2, LMTK2, LMO4, NIPBL, ZFPM2, NEUROD2, RRAGD, USP34, BRINP3, FAM135B, NSUN7, DNAJC16, PHC3,
PDCD10, BCL11A, TBC1D30, SH2B3, DUSP4, MYO1B, KMT2C, MED14, HTRA4, RUNX2, ADAMTS17, HOXC11, TTC19, RARB, PCDH19, SPOPL, NFKBIZ, FGF9, CNBP, SURF4, NAA15, MRTFB, TTYH3, NLGN2, MED12L,
SHC3, DEUP1, SAMD12, LYRM7, MIB1, SS18, AMFR, CHRNA5, PAX6, CFL2, CELF2, ENHO, RAB39B, PAFAH1B2, ABHD13, TPP1, MYOZ2, CAMKV, ZC3HAV1, KPNA4, DBN1, IL6R, BDKRB2, STK24, SLC2A13,
USP32, PPM1A, WDR33, TLDC2, ZIC1, CAMK2D, EBF1, CREBRF, IPO9, RPA1, ADHFE1, SHISA6, TOX, CEP44, FAM177B, ZBTB2, NFYA, C11orf58, SRSF1, LBH, CUL5, C18orf63, TMEM233, RAD23B, PHF6,
BSN, PHF14, MED13, RIPOR2, VGLL3, ACTG1, TENM1, FRS2, ESCO2, LINC03040, UBE2G1, IRF2BP2, ATP2A3, NRIP1, JADE2, CDC14B, REEP1, DPY19L1, SRF, CCDC9B, F13A1, DNAJB12, IRS2, BRCC3, MECOM,
XIAP, TENT4B, UBE2Z, CLPB, YAF2, FHIP2B, ATXN10, NUBPL, JADE1, DNAL1, EYA4, RPGRIP1L, TMC5, SSPN, TRIM67, MEGF9, HMGCLL1, NKX3-1, SOCS7, FAM199X, NFIB, CEP350, RAB6A, CAMTA1, BTG1,
SDC1, PARVA, TPRG1, NSD1, ARHGAP26, STRN, CRISPLD1, HIPK2, RBMS3, ZSWIM5, INO80D, OSGIN2, LIMCH1, IL6ST, HDAC4, SNTB2, PCDH17, NRP1, SYT14, UBN1, HOXA11, FKBP7, MICOS10, TCF4, PTAR1,
KIAA0232, TMEM135, DCX, ACVR2B, SLC5A3, MAF, RNASE13, HS2ST1, LINC02898, APBB2, SLF2, EIF5A2, GIGYF2, TXLNA, CD47, TECPR2, RUNX1T1, ERG, TAOK1, CRPPA, BEND4, ADAT2, NKD1, SSH1, PRKCE,
PRICKLE2, BRWD3, SLC1A2, CEP41, GATAD2A, QKI, SYT15, NAV1, KIAA1549L, TRIM13, CDK6, ARHGAP32, SHANK2, GOSR2, BNC2, KLF12, PTCH1, SGCD, SYNCRIP, PTPRT, KIAA0040, CALN1

Link: http://www.targetscan.org/cgi-bin/targetscan/vert_70/targetscan.cgi?mirg=hsa-miR-4776-3p
